microRNA: hsa-miR-490-3p
Species: Homo sapiens
Database: DIANA-TarBase v9

Targets supported by HITS-CLIP (316):
BRAF, TCF25, PABPC1, UBE2L6, DGKB, MALSU1, CTNND1, DNAJC6, BMPR1B, IPPK, TOB1, NNT, TTN, TGFBR1, SLC30A4, PPM1F, SPOCK1, DBN1, HMGA2, PSPC1, ADD1, SMPD3, FBXO33, GSK3B, WDR91,
MAP4, NEUROG2, ZBTB11, FAM135B, SPHKAP, ZNF433, CTNNA2, BCL2L2, SPTAN1, MAGED2, NRXN3, CNR1, STT3B, NBN, PDE12, CACYBP, SEH1L, DCAF5, RPS6KA3, XRN1, SMARCAD1, STMN2, KTN1, NUMBL, OS9,
NRGN, NUDT10, PSMD6, HECTD1, DCUN1D3, IDE, PDCD6IP, YAF2, ILF2, KLHL2, FASN, SESN3, CEP350, PTCH1, TXNDC5, TTC21B, CYTH3, XPC, FEM1B, PRMT9, CSNK1A1, NCOR1, NCOA2, AAGAB, LEO1,
FOXN2, NUCKS1, BRSK2, GPRIN3, COG1, ZC3H6, UBE2D1, ARHGEF12, DNA2, NALCN, HPCA, UQCRB, HMGB3, TIMM23B, WASF3, GTF2B, TRIO, PHF3, ASPH, AHCTF1, CARF, ZNF292, COL4A1, ARID2, CERS5,
TIMM23B-AGAP6, TMX2-CTNND1, GTPBP10, SLC38A1, GRM5, AFDN, ASXL2, VPS11, UNC13A, PDHB, RABGGTB, PPM1A, ACO2, PRKDC, EMC8, MON2, AMFR, ZNF410, ATRNL1, METTL2A, CNTNAP4, TP53BP1, SLC4A10, LONP2, ASAP2,
LRRTM3, NUFIP2, HBP1, USP19, ARPC4-TTLL3, DPYSL5, YWHAG, CLSTN3, ANGEL2, PDE3B, HERC4, ENSG00000284431, DYNC1LI2, SOX4, KALRN, ARPC4, CCDC171, VKORC1L1, RAB5A, HNRNPA2B1, DDX3Y, KRR1, KLHL8, HSPA4, PIKFYVE,
NUP54, TSC1, CS, CNOT8, LARS1, OGA, BICRAL, DNALI1, CSMD3, SERPINE2, MAPK4, ADAM22, NUDT3, LRIG2, PANK3, ZC3H11A, SPRING1, SWAP70, CYFIP1, CHD9, COX19, TAOK1, AFF1, SP3, IGF2R,
PPM1E, XPO7, ENSG00000282278, SBDS, CPD, SPRED2, POU2F1, SVEP1, ZFYVE9, CPEB1, ASH1L, NDUFS1, KAT14, ATF7IP, VDAC1, ELF1, SQLE, USP34, ATP6V1C1, CUL2, LRP1, IRAK1, CDV3, SEZ6L, MYEF2,
ROBO1, RHOBTB3, DOCK3, GRM1, CNOT2, SUGP2, BLOC1S5-TXNDC5, STRBP, REV1, USP54, RCAN1, CPEB3, UBR1, LUC7L3, STXBP6, JAG2, PCBP1, AKAP6, HERC1, SCN2B, GYG1, ALKBH5, SYNJ1, RUSC2, PHACTR2,
HECTD4, FOXG1, VPS35, MEX3A, CELF1, PIGO, ATP6V1A, ADAP1, PSD, AGO2, TADA2A, HDHD2, PURB, WRNIP1, DYNC1H1, MAP2K1, UNC80, ARHGAP5, PLXDC1, ABHD10, LTBP1, VEZT, OPHN1, EPB41L4B, HNRNPH3,
CMYA5, PAPOLA, CPSF6, MTHFD1L, TMEM65, TCF4, LMBR1L, IPO5, LZTS2, SEC23A, PGM3, MED13, ENSG00000258653, CSNK1G3, KIAA0232, ADIPOR2, ZNF385D, RBM12, ANKH, KMT2C, MGAT4C, AQR, CPLANE1, DCP2, ZDHHC20,
SUSD1, OPA1, CNKSR2, PTPRG, XPO1, PURA, KPNA1, CNTNAP2, CHML, ENSG00000285645, OAT, TENT5C, CAND1, ZBTB34, RC3H1, CDH7, PDS5A, DIP2A, ZNF521, ZBED6, SLC25A4, YPEL5, ADSL, HIPK1, IMPA1,
ACACA, KPNB1, SIN3A, ENSG00000287694, STAR, ATP8A2, ELMOD1, WAPL, PBRM1, NEK9, TRIM44, TRAK2, LRRC1, IARS1, AASDH, MSRB3

Targets supported by HITS-CLIP, PAR-CLIP (2):
- PCBP2 (poly(rC) binding protein 2)
- VPS29 (VPS29 retromer complex component)

Targets supported by Luciferase Reporter Assay (1):
SMARCD1

Targets supported by PAR-CLIP (18):
- ALX4 (ALX homeobox 4)
- B2M (beta-2-microglobulin)
- HMGB2 (high mobility group box 2)
- HOXC4 (homeobox C4)
- INKA2 (inka box actin regulator 2)
- KEAP1 (kelch like ECH associated protein 1)
- MSL2 (MSL complex subunit 2)
- NRP1 (neuropilin 1)
- PCDHGA3 (protocadherin gamma subfamily A, 3)
- PRDM11 (PR/SET domain 11)
- PRDX5 (peroxiredoxin 5)
- SEC31A (SEC31 homolog A, COPII component)
- SLC25A3 (solute carrier family 25 member 3)
- SUN2 (Sad1 and UNC84 domain containing 2)
- TUFM (Tu translation elongation factor, mitochondrial)
- YWHAB (tyrosine 3-monooxygenase/tryptophan 5-monooxygenase activation protein beta)
- ZNF281 (zinc finger protein 281)
- ZNF793 (zinc finger protein 793)
